# Complement system in neuronal development and plasticity

Organism: Homo sapiens
Source: Harmonizome dataset WikiPathways Pathways 2024
Set type: pathway
Association: protein-pathway associations from curated pathways
Measurement: association by literature curation

Genes (106):
- COLEC12 (collectin subfamily member 12)
- FCN2 (ficolin 2)
- HTRA2 (HtrA serine peptidase 2)
- SCRIB (scribble planar cell polarity protein)
- PARD3 (par-3 family cell polarity regulator)
- PRKCZ (protein kinase C zeta)
- CFH (complement factor H)
- VTN (vitronectin)
- MBL2 (mannose binding lectin 2)
- ITGB2 (integrin subunit beta 2)
- C4BPB (complement component 4 binding protein beta)
- TGFB2 (transforming growth factor beta 2)
- C3AR1 (complement C3a receptor 1)
- ATP10A (ATPase phospholipid transporting 10A (putative))
- C7 (complement C7)
- CASP8 (caspase 8)
- PARD6B (par-6 family cell polarity regulator beta)
- C4BPA (complement component 4 binding protein alpha)
- MARK1 (microtubule affinity regulating kinase 1)
- CASP10 (caspase 10)
- CFP (complement factor properdin)
- C3 (complement C3)
- C8A (complement C8 alpha chain)
- C2 (complement C2)
- C8B (complement C8 beta chain)
- C5 (complement C5)
- GAS6 (growth arrest specific 6)
- PALS1 (protein associated with LIN7 1, MAGUK p55 family member)
- MARK2 (microtubule affinity regulating kinase 2)
- FAS (Fas cell surface death receptor)
- CASP3 (caspase 3)
- CSMD1 (CUB and Sushi multiple domains 1)
- ATP11A (ATPase phospholipid transporting 11A)
- CD55 (CD55 molecule (Cromer blood group))
- C1QC (complement C1q C chain)
- SUSD4 (sushi domain containing 4)
- COLEC11 (collectin subfamily member 11)
- DEDD (death effector domain containing)
- MFGE8 (milk fat globule EGF and factor V/VIII domain containing)
- PARD6A (par-6 family cell polarity regulator alpha)
- BAK1 (BCL2 antagonist/killer 1)
- CFD (complement factor D)
- ITGAV (integrin subunit alpha V)
- IFNG (interferon gamma)
- CFI (complement factor I)
- BID (BH3 interacting domain death agonist)
- PARD6G (par-6 family cell polarity regulator gamma)
- C1QB (complement C1q B chain)
- AXL (AXL receptor tyrosine kinase)
- DLGAP5 (DLG associated protein 5)
- ATP8B2 (ATPase phospholipid transporting 8B2)
- PLSCR1 (phospholipid scramblase 1)
- MARK3 (microtubule affinity regulating kinase 3)
- CX3CL1 (C-X3-C motif chemokine ligand 1)
- APAF1 (apoptotic peptidase activating factor 1)
- CRB2 (crumbs cell polarity complex component 2)
- CASP7 (caspase 7)
- ITGAX (integrin subunit alpha X)
- PATJ (PATJ crumbs cell polarity complex component)
- SERPING1 (serpin family G member 1)
- CYCS (cytochrome c, somatic)
- C4A (complement C4A (Chido/Rodgers blood group))
- C1QA (complement C1q A chain)
- CR2 (complement C3d receptor 2)
- CD46 (CD46 molecule)
- ATP8B3 (ATPase phospholipid transporting 8B3)
- C5AR2 (complement C5a receptor 2)
- CASP9 (caspase 9)
- LOC107987478 (cytochrome P450 2D6-like)
- C4B (complement C4B (Chido/Rodgers blood group))
- TGFB1 (transforming growth factor beta 1)
- BAX (BCL2 associated X, apoptosis regulator)
- TYRO3 (TYRO3 protein tyrosine kinase)
- ITGB3 (integrin subunit beta 3)
- CR1 (complement C3b/C4b receptor 1 (Knops blood group))
- FCN1 (ficolin 1)
- ATP8B1 (ATPase phospholipid transporting 8B1)
- CLU (clusterin)
- PROS1 (protein S)
- MASP1 (MBL associated serine protease 1)
- FASLG (Fas ligand)
- CFB (complement factor B)
- C1R (complement C1r)
- C1S (complement C1s)
- MASP2 (MBL associated serine protease 2)
- PLSCR3 (phospholipid scramblase 3)
- CD59 (CD59 molecule (CD59 blood group))
- MBP (myelin basic protein)
- PRKCI (protein kinase C iota)
- TGFB3 (transforming growth factor beta 3)
- ITGAM (integrin subunit alpha M)
- FCN3 (ficolin 3)
- CRB1 (crumbs cell polarity complex component 1)
- PLSCR4 (phospholipid scramblase 4)
- C8G (complement C8 gamma chain)
- C9 (complement C9)
- MERTK (MER proto-oncogene, tyrosine kinase)
- C6 (complement C6)
- LLGL2 (LLGL scribble cell polarity complex component 2)
- C5AR1 (complement C5a receptor 1)
- CX3CR1 (C-X3-C motif chemokine receptor 1)
- CAP1 (cyclase associated actin cytoskeleton regulatory protein 1)
- DIABLO (diablo IAP-binding mitochondrial protein)
- XIAP (X-linked inhibitor of apoptosis)
- COLEC10 (collectin subfamily member 10)
- ATP11C (ATPase phospholipid transporting 11C (ATP11C blood group))

Link: https://www.wikipathways.org/pathways/WP5090.html
